commissural neuron axon guidance
Danio rerio, Gene Ontology annotations

The process in which the migration of an axon growth cone of a commissural neuron is directed to its target in the brain in response to a combination of attractive and repulsive cues.

Identifier: GO:0071679
Synonyms: commissural neuron axon pathfinding
Parent terms: is a axon guidance
Aspect: biological process
Evidence codes: IBA biological aspect of ancestor; IGI genetic interaction; IMP mutant phenotype

Genes annotated directly (10):
- tmem184ba (transmembrane protein 184ba): acts upstream of or within, IMP PMID:40885185
- scrib (scribble planar cell polarity protein): acts upstream of or within, IMP PMID:27955617
- robo3 (roundabout, axon guidance receptor, homolog 3 (Drosophila)): acts upstream of or within, IMP PMID:19496826
- htr2ab (5-hydroxytryptamine receptor 2Ab): acts upstream of or within, IMP PMID:26538650
- vangl2 (VANGL planar cell polarity protein 2): acts upstream of or within, IMP PMID:27955617
- fzd3a (frizzled class receptor 3a): acts upstream of or within, IGI with ZFIN:ZDB-MRPHLNO-070116-1, ZFIN:ZDB-MRPHLNO-120810-2 PMID:23438515; IMP PMID:23438515; IMP PMID:27955617
- cdh2 (cadherin 2, type 1, N-cadherin (neuronal)): acts upstream of or within, IMP PMID:12091300
- smo (smoothened, frizzled class receptor): acts upstream of or within, IMP PMID:11566855 | involved in, IBA
- fezf2 (FEZ family zinc finger 2): acts upstream of or within, IMP PMID:21471212
- dcc (DCC netrin 1 receptor): acts upstream of or within positive effect, IMP PMID:24553931
